Set: dioxin
Species: Homo sapiens
Database: Harmonizome dataset GeneRIF Biological Term Annotations
Set type: biological term
Association: gene-biological term associations from literature-supported statements describing functions of genes
Measurement: association by literature curation

Genes (15):
AHR, AIP, ARNT, CCL5, CUL4B, CYP1A1, CYP1A2, ESR1, HSP90AA1, IL6, NMT2, PPID, SP1, SULT1E1, TGFB1
